Organism: Homo sapiens
Source: ChIP-Atlas target genes
Method: ChIP-seq peaks within 1 kb of the transcription start site, averaged over public experiments; at most 1,000 genes are listed

Genes ranked by mean peak score (55):
RGPD2, RGPD1, MTRNR2L8, MTRNR2L2, NR3C1, LYRM2, CREBZF, MIS12, DERL2, TMEM201, H1-2, SLC25A6, RBMXL1, KYAT3, KLF7, ASXL1, LMNB2, MIB1, TRIM37, PNO1, KDELR3, MTRNR2L9, RNF8, PIP5KL1, H1-10,
PPP1R15B, VPS50, HEPACAM2, CYB561D1, LIN54, MTRNR2L10, H1-4, ALAS1, KLF6, PFKP, RNF181, PTPRM, METTL8, DCAF17, CMSS1, PRR15, SORBS3, MARCHF5, CPEB3, UBE2G2, AHI1, TLCD5, TRPS1, EXOSC5, BCKDHA,
SRSF6, GNE, DBI, C2orf76, C1orf198

Factor: NLRP2 (NLR family pyrin domain containing 2)
